Organism: Homo sapiens
Source: Rat Genome Database disease ontology annotations
Evidence codes: EXP inferred from experiment; IAGP association of genotype and phenotype; ISO sequence orthology

Genes annotated directly (6):
- IDH1 (isocitrate dehydrogenase (NADP(+)) 1): EXP from CTD PMID:22057234
- IDH2 (isocitrate dehydrogenase (NADP(+)) 2): EXP from CTD PMID:22057234
- IHH (Indian hedgehog signaling molecule): ISO PMID:26091072
- NOTCH1 (notch receptor 1): IAGP from ClinVar PMID:25741868
- PTPN11 (protein tyrosine phosphatase non-receptor type 11): IAGP PMID:20577567
- SMO (smoothened, frizzled class receptor): treatment, ISO PMID:26091072

Further genes annotated to more specific terms (13):
- CEP290 (centrosomal protein 290)
- EXT1 (exostosin glycosyltransferase 1)
- EXT2 (exostosin glycosyltransferase 2)
- HSPG2 (heparan sulfate proteoglycan 2)
- IL6ST (interleukin 6 cytokine family signal transducer)
- LIFR (LIF receptor subunit alpha)
- NFATC2 (nuclear factor of activated T cells 2)
- PDE4D (phosphodiesterase 4D)
- PLCB4 (phospholipase C beta 4)
- PTH1R (parathyroid hormone 1 receptor)
- SDHA (succinate dehydrogenase complex flavoprotein subunit A)
- SDHB (succinate dehydrogenase complex iron sulfur subunit B)
- SDHC (succinate dehydrogenase complex subunit C)

Disease: chondroma
A cell type benign neoplasm that is a cartilaginous tumor encapsulated with a lobular growing pattern.
Identifier: DOID:2602
Synonyms: central chondroma; chondromas; enchondroma; enchondromas
Parent terms: is a cell type benign neoplasm; is a Connective Tissue Neoplasms
Child terms with annotated genes: Chondromatosis (10); Osteochondroma (11); Carney Triad (3)
